asparagine transport (GO:0006867)
Mus musculus, miEAA, GO Annotations indirect mature

microRNAs (5):
mmu-miR-9-5p, mmu-miR-425-5p, mmu-miR-489-3p, mmu-miR-878-3p, mmu-miR-15a-5p
